# early infantile epileptic encephalopathy

Organism: Rattus norvegicus
Source: Rat Genome Database disease ontology annotations
Evidence codes: ISO sequence orthology; ISS sequence or structural similarity

A neonatal period electroclinical syndrome that is characterized by tonic spasms and partial seizures.

Genes annotated directly (18):
- Arx (aristaless related homeobox): ISS from MouseDO
- Chrna4 (cholinergic receptor nicotinic alpha 4 subunit): ISO from ClinVar PMID:14534157
- Dync2i2 (dynein 2 intermediate chain 2): ISO from ClinVar PMID:24183449
- Eef1a2 (eukaryotic translation elongation factor 1 alpha 2): ISO from ClinVar PMID:14534157
- Gnao1 (G protein subunit alpha o1): ISO from ClinVar PMID:16199547
- Got2 (glutamic-oxaloacetic transaminase 2): ISO from ClinVar PMID:25741868; ISS from MouseDO
- Hcn1 (hyperpolarization-activated cyclic nucleotide-gated potassium channel 1): ISO from ClinVar PMID:20437590
- Kcnb1 (potassium voltage-gated channel subfamily B member 1): ISO from ClinVar PMID:21270786
- Kcnh5 (potassium voltage-gated channel subfamily H member 5): ISO from ClinVar PMID:17576681
- Kcnq2 (potassium voltage-gated channel subfamily Q member 2): ISO from ClinVar PMID:10363917; ISO from ClinVar PMID:10482260; ISO from ClinVar PMID:25741868
- Necap1 (NECAP endocytosis associated 1): ISO from ClinVar
- Scn1a (sodium voltage-gated channel alpha subunit 1): ISO from ClinVar PMID:10486327; ISO from ClinVar PMID:18804930; ISO from ClinVar PMID:28525652; 3 more
- Scn2a (sodium voltage-gated channel alpha subunit 2): ISO from ClinVar PMID:15048894
- Scn8a (sodium voltage-gated channel alpha subunit 8): ISO from ClinVar PMID:12374766; ISO from ClinVar PMID:28492532; ISS from MouseDO
- Slc25a22 (solute carrier family 25 member 22): ISO from ClinVar PMID:15592994
- Sptan1 (spectrin, alpha, non-erythrocytic 1): ISO from ClinVar PMID:16199547
- St3gal3 (ST3 beta-galactoside alpha-2,3-sialyltransferase 3): ISO from ClinVar PMID:16199547
- Stxbp1 (syntaxin binding protein 1): ISO from ClinVar PMID:16199547

Further genes annotated to more specific terms (189):
Rhobtb2, Kcnt2, Lcn10, Cnot3, Nrxn1, Cdk19, Cacna1c, Frrs1l, Mapk8ip3, Lcn6, Epb41l1, Tbc1d24, Guf1, Pacs2, Irf3, Dyrk1a, Tmx4, Pnkp, Mkks, Cnot1, Actl6b, Celf2, Gabrb1, Pigq, Dalrd3,
C8g, Rabl6, Agpat2, Synj1, Sik1, Atp6v1a, Ythdf3, Hao1, Ctr9, Scn3a, Ccdc183, Mbd5, Cnpy3, Ugp2, Smc1a, Mamdc4, Ufsp2, Fbxw5, Chd8, Adam22, Arhgef9, Nprl3, Wdr47, Szt2, Shank1,
Dock7, Mecp2, Arv1, Ptpn4, Npdc1, Lcn8, Gabrg2, Phpt1, Cdh1, Gls, Gad1, Phactr1, Dpp6, Slc25a12, Trnt1, Lhx2, Lcn12, Alg10, Grin1, Cntn2, Yy1, Egfl7, Snx27, Gigyf1, Slc1a2,
Tor4a, Ssx1, Chd2, Pnpla8, Nckap1, Tmem141, Snap25, Reps2, Plcb4, Kcnt1, Nipbl, Grin2b, Scn1b, Uba5, Dpp7, Nsun6, Hecw2, Sapcd2, Med27, Chd1, Kcna2, Shank2, Alg13, Bax, Pcdh19,
Ank3, Smap1, Brsk2, Sash1, Cacng2, Dnm1, Fut7, Traf2, Slc12a5, Ctnnd2, Ap3b2, Ankef1, Taf1c, Edf1, Gabra1, Ywhag, Neurod2, Mdh2, Aars1, Champ1, Fgf13, Gabrb3, Cacna1e, Pak5, Piga,
Cacna1a, Zfp292, Grin2d, Scaf4, Ank2, Cul3, Clcn3, Ntrk2, Brat1, Xpo1, Il6st, Mdh1, Gabra2, Cad, Ap2m1, Mir126b, Cplx1, Ugdh, Wwox, Fgf12, Hnrnpu, Tcf7l2, Ppp2r1a, Man1b1, Aldh1b1,
Syngap1, Cdkl5, Nr4a2, Tert, Nusap1, Ep300, Snapc4, Grin2a, Itpa, Islr2, Pigp, Slc13a5, Pigb, Nrxn2, Rnf13, Zp2, Dennd5a, Cux2, Tmem250, Gabbr2, Csde1, Pars2, Plcb1, Cyfip2, Ptgds,
Scn9a, Gabra5, Slc35a2, Cfap96, Lonp1, Paxx, Wdfy3, Jag1, Dmxl2, Slx4ip, Nudt2, Abca2, Trak1, Opa1

Identifier: DOID:0050709
Synonyms: DEVELOPMENTAL ENCEPHALOPATHY WITH EPILEPSY; EARLY-INFANTILE DEE; early infantile epileptic encephalopathy with burst-suppression; EARLY INFANTILE EPILEPTIC ENCEPHALOPATHY WITH SUPPRESSION BURSTS
Parent terms: is a neonatal period electroclinical syndrome
Child terms with annotated genes: congenital disorder of glycosylation type IIm (2); developmental and epileptic encephalopathy 64 (2); developmental and epileptic encephalopathy 85 (1); developmental and epileptic encephalopathy 90 (1); multiple congenital anomalies-hypotonia-seizures syndrome 2 (1); developmental and epileptic encephalopathy 8 (1); developmental and epileptic encephalopathy 56 (1); developmental and epileptic encephalopathy 55 (1); developmental and epileptic encephalopathy 57 (2); developmental and epileptic encephalopathy 58 (1); developmental and epileptic encephalopathy 59 (1); developmental and epileptic encephalopathy 39 (1); developmental and epileptic encephalopathy 18 (3); developmental and epileptic encephalopathy 15 (1); developmental and epileptic encephalopathy 23 (1); developmental and epileptic encephalopathy 32 (1); developmental and epileptic encephalopathy 38 (1); developmental and epileptic encephalopathy 54 (3); developmental and epileptic encephalopathy 50 (1); developmental and epileptic encephalopathy 62 (1); developmental and epileptic encephalopathy 11 (50); Dravet syndrome (7); developmental and epileptic encephalopathy 44 (1); developmental and epileptic encephalopathy 47 (1); developmental and epileptic encephalopathy 63 (1); developmental and epileptic encephalopathy 40 (1); developmental and epileptic encephalopathy 45 (1); developmental and epileptic encephalopathy 24 (1); developmental and epileptic encephalopathy 65 (1); developmental and epileptic encephalopathy 19 (1); developmental and epileptic encephalopathy 60 (1); developmental and epileptic encephalopathy 51 (1); developmental and epileptic encephalopathy 61 (1); developmental and epileptic encephalopathy 37 (1); developmental and epileptic encephalopathy 4 (4); developmental and epileptic encephalopathy 31A (2); developmental and epileptic encephalopathy 5 (2); developmental and epileptic encephalopathy 14 (30); developmental and epileptic encephalopathy 3 (1); developmental and epileptic encephalopathy 49 (1); developmental and epileptic encephalopathy 41 (1); developmental and epileptic encephalopathy 21 (1); developmental and epileptic encephalopathy 27 (1); developmental and epileptic encephalopathy 13 (2); developmental and epileptic encephalopathy 66 (1); developmental and epileptic encephalopathy 43 (1); developmental and epileptic encephalopathy 48 (1); developmental and epileptic encephalopathy 16 (3); developmental and epileptic encephalopathy 17 (1); developmental and epileptic encephalopathy 29 (1); developmental and epileptic encephalopathy 28 (1); developmental and epileptic encephalopathy 25 (1); developmental and epileptic encephalopathy 42A (2); developmental and epileptic encephalopathy 52 (2); developmental and epileptic encephalopathy 46 (1); microcephaly, seizures, and developmental delay (2); developmental and epileptic encephalopathy 35 (1); developmental and epileptic encephalopathy 12 (12); developmental and epileptic encephalopathy 34 (1); developmental and epileptic encephalopathy 26 (2)
